Organism: Homo sapiens
Source: Enrichr library Jensen COMPARTMENTS
Set type: proteins located in a subcellular compartment
Resource: http://compartments.jensenlab.org/

Genes (17):
IGF2, SFTPB, PAX3, JAKMIP2, GJA1, IGF1R, PIPOX, FOXF1, PRDX5, GJB3, NDUFA1, FOXO1, SLC2A5, FOXRED1, CRYBA1, NRCAM, PAX7

Gene set: Sarcosine oxidase complex
